Disease: long QT syndrome
Species: Saccharomyces cerevisiae S288C
Database: Alliance of Genome Resources disease annotations
Description: An autosomal genetic disease that is characterized by delayed repolarization of the heart following a heartbeat increases the risk of episodes of torsade de pointes (TDP, a form of irregular heartbeat that originates from the ventricles).
Identifier: DOID:2843
Synonyms: long Q-T syndrome; LQT; PROLONGED QT INTERVAL
Parent terms: is a intrinsic cardiomyopathy; is a congenital heart disease; is a syndrome; is a Cardiac Arrhythmias
Child terms with annotated genes: Timothy syndrome (1); long QT syndrome 16 (1); long QT syndrome 2 (1); long QT syndrome 3 (1); long QT syndrome 8 (1); long QT syndrome 14 (1); long QT syndrome 15 (1)
Evidence codes: IEA electronic annotation

Associated genes (1):
- CCH1 (calcium channel protein CCH1): implicated via orthology, IEA based on SCN5A (Hsa)

Further genes annotated to more specific terms (2):
CMD1, DIE2
